PMC2709856 F1
Homo sapiens, Enrichr library PFOCR Pathways 2023

Study: PMC2709856
Set type: genes read from a pathway figure of a published paper
Resource: https://pfocr.wikipathways.org/

Genes (9):
- IRF3 (interferon regulatory factor 3)
- TAB2 (TGF-beta activated kinase 1 (MAP3K7) binding protein 2)
- MAL (mal, T cell differentiation protein (MAL blood group))
- TAB1 (TGF-beta activated kinase 1 (MAP3K7) binding protein 1)
- MYD88 (MYD88 innate immune signal transduction adaptor)
- TRAF3 (TNF receptor associated factor 3)
- TIRAP (TIR domain containing adaptor protein)
- TLR4 (toll like receptor 4)
- TRAF6 (TNF receptor associated factor 6)
